Organism: Homo sapiens
Source: miEAA, miRWalk GO mature

microRNAs (21):
- hsa-let-7a-5p
- hsa-miR-101-3p
- hsa-miR-124-3p
- hsa-miR-138-5p
- hsa-miR-16-5p
- hsa-miR-193b-3p
- hsa-miR-199a-5p
- hsa-miR-214-3p
- hsa-miR-217-5p
- hsa-miR-25-3p
- hsa-miR-26a-5p
- hsa-miR-30a-5p
- hsa-miR-30d-5p
- hsa-miR-320a-3p
- hsa-miR-335-5p
- hsa-miR-361-5p
- hsa-miR-484
- hsa-miR-615-3p
- hsa-miR-92b-3p
- hsa-miR-93-5p
- hsa-miR-98-5p

microRNA set: GO0021695 cerebellar cortex development
